Cell type: Podocytes, Multiple tissues
Species: Homo sapiens
Database: singleCellBase
Papers: Localization of Cell Receptor-Related Genes of SARS-CoV-2 in the Kidney through Single-Cell Transcriptome Analysis
Tissue: Multiple tissues

Markers, PMID 32903321 (1):
NPHS2
